# SUMO conjugating enzyme activity

Organism: Gallus gallus
Source: Gene Ontology annotations
Aspect: molecular function
Evidence codes: IBA biological aspect of ancestor; IEA electronic annotation

Isoenergetic transfer of SUMO from one protein to another via the reaction X-SUMO + Y = Y-SUMO + X, where both the X-SUMO and Y-SUMO linkages are thioester bonds between the C-terminal amino acid of SUMO and a sulfhydryl side group of a cysteine residue.

Genes annotated directly (1):
- UBE2I (ubiquitin conjugating enzyme E2 I): enables, IBA; IEA

Identifier: GO:0061656
Parent terms: is a SUMO transferase activity; is a ubiquitin-like protein conjugating enzyme activity
